# CDP metabolic process

Organism: Candida albicans SC5314
Source: Gene Ontology annotations
Aspect: biological process
Evidence codes: IEA electronic annotation

The chemical reactions and pathways involving CDP, cytidine (5'-)diphosphate.

Genes annotated directly (2):
- RNR1 (ribonucleotide-diphosphate reductase subunit): acts upstream of or within, IEA
- RNR21 (ribonucleotide-diphosphate reductase subunit): acts upstream of or within, IEA

Further genes annotated to more specific terms (1):
- URA6 (bifunctional uridylate/adenylate kinase)

Identifier: GO:0046704
Synonyms: CDP metabolism
Parent terms: is a pyrimidine ribonucleoside diphosphate metabolic process; is a pyrimidine ribonucleotide metabolic process
Child terms with annotated genes: CDP biosynthetic process (1)
